Blood Cells
Homo sapiens, Harmonizome dataset dbGAP Gene-Trait Associations

disease cluster belonging to disease group hematological (Genetic Association Database)

Set type: trait
Association: gene-trait associations curated from genetic association studies
Measurement: genetic association by data aggregation from genome-wide association and other genetic association studies

Genes (25):
LIPM, PTPRM, PCDH11X, IL1R1, ADD1, TASOR, NXPH1, NREP, MGAT4C, STAMBPL1, RHOBTB1, RNF150, STK10, HRG, SCHIP1, FMN2, DECR1, BBS9, BPGM, FCRL5, HDAC9, DACH2, SYT9, SLC17A1, PTPN14
